Set: FYN
Species: Homo sapiens
Database: Enrichr library KEA 2015
Set type: substrates of a kinase
Resource: http://amp.pharm.mssm.edu/Enrichr

Genes (114):
- ABL1 (ABL proto-oncogene 1, non-receptor tyrosine kinase)
- ACP1 (acid phosphatase 1)
- ADD2 (adducin 2)
- AGAP2 (ArfGAP with GTPase domain, ankyrin repeat and PH domain 2)
- APP (amyloid beta precursor protein)
- ARHGAP33 (Rho GTPase activating protein 33)
- BCR (BCR activator of RhoGEF and GTPase)
- CAV1 (caveolin 1)
- CBL (Cbl proto-oncogene)
- CD247 (CD247 molecule)
- CD300LB (CD300 molecule like family member b)
- CD300LF (CD300 molecule like family member f)
- CD3E (CD3 epsilon subunit of T-cell receptor complex)
- CD3G (CD3 gamma subunit of T-cell receptor complex)
- CD5 (CD5 molecule)
- CD79A (CD79a molecule)
- CD79B (CD79b molecule)
- CDK2 (cyclin dependent kinase 2)
- CDK5 (cyclin dependent kinase 5)
- CDK6 (cyclin dependent kinase 6)
- CFAP298 (cilia and flagella associated protein 298)
- CHN2 (chimerin 2)
- CLIC5 (CLIC family member 5)
- CLTC (clathrin heavy chain)
- CNN1 (calponin 1)
- CNN3 (calponin 3)
- CRMP1 (collapsin response mediator protein 1)
- CTLA4 (cytotoxic T-lymphocyte associated protein 4)
- CTNNB1 (catenin beta 1)
- CTNND1 (catenin delta 1)
- CYTH1 (cytohesin 1)
- DAB1 (DAB adaptor protein 1)
- DLG2 (discs large MAGUK scaffold protein 2)
- DLG4 (discs large MAGUK scaffold protein 4)
- EPHB2 (EPH receptor B2)
- ERBB3 (erb-b2 receptor tyrosine kinase 3)
- FCGR2A (Fc gamma receptor IIa)
- FCGR2B (Fc gamma receptor IIb)
- FCGR2C (Fc gamma receptor IIc (gene/pseudogene))
- FGR (FGR proto-oncogene, Src family tyrosine kinase)
- FLNA (filamin A)
- FLOT1 (flotillin 1)
- FLOT2 (flotillin 2)
- FYB1 (FYN binding protein 1)
- FYN (FYN proto-oncogene, Src family tyrosine kinase)
- G6PD (glucose-6-phosphate dehydrogenase)
- GABRG2 (gamma-aminobutyric acid type A receptor subunit gamma2)
- GAST (gastrin)
- GRB10 (growth factor receptor bound protein 10)
- GRIN2A (glutamate ionotropic receptor NMDA type subunit 2A)
- GRIN2B (glutamate ionotropic receptor NMDA type subunit 2B)
- GTF2I (general transcription factor IIi)
- H3-3A (H3.3 histone A)
- HCK (HCK proto-oncogene, Src family tyrosine kinase)
- HSPA4 (heat shock protein family A (Hsp70) member 4)
- IGF1R (insulin like growth factor 1 receptor)
- IRS1 (insulin receptor substrate 1)
- ITCH (itchy E3 ubiquitin protein ligase)
- ITPR1 (inositol 1,4,5-trisphosphate receptor type 1)
- ITSN2 (intersectin 2)
- JUP (junction plakoglobin)
- KIT (KIT proto-oncogene, receptor tyrosine kinase)
- LCK (LCK proto-oncogene, Src family tyrosine kinase)
- LDHA (lactate dehydrogenase A)
- LDHB (lactate dehydrogenase B)
- LMTK1 (lemur tail kinase 1)
- LPP (LIM domain containing preferred translocation partner in lipoma)
- LPXN (leupaxin)
- MAG (myelin associated glycoprotein)
- MAP2 (microtubule associated protein 2)
- MAPK14 (mitogen-activated protein kinase 14)
- MAPT (microtubule associated protein tau)
- MAX (MYC associated transcriptional regulator X)
- MST1R (macrophage stimulating 1 receptor)
- NFE2L2 (NFE2 like bZIP transcription factor 2)
- NMT1 (N-myristoyltransferase 1)
- NYAP2 (neuronal tyrosine-phosphorylated phosphoinositide-3-kinase adaptor 2)
- PDGFRB (platelet derived growth factor receptor beta)
- PECAM1 (platelet and endothelial cell adhesion molecule 1)
- PIK3R1 (phosphoinositide-3-kinase regulatory subunit 1)
- PLCG2 (phospholipase C gamma 2)
- PLD2 (phospholipase D2)
- PRKCD (protein kinase C delta)
- PROM1 (prominin 1)
- PTGS2 (prostaglandin-endoperoxide synthase 2)
- PTK2B (protein tyrosine kinase 2 beta)
- PTPN11 (protein tyrosine phosphatase non-receptor type 11)
- PTPN6 (protein tyrosine phosphatase non-receptor type 6)
- PTPRF (protein tyrosine phosphatase receptor type F)
- PTPRT (protein tyrosine phosphatase receptor type T)
- PXN (paxillin)
- RPS6KA3 (ribosomal protein S6 kinase A3)
- RTN4 (reticulon 4)
- SCN5A (sodium voltage-gated channel alpha subunit 5)
- SDC3 (syndecan 3)
- SHC1 (SHC adaptor protein 1)
- SIGLEC10 (sialic acid binding Ig like lectin 10)
- SKAP1 (src kinase associated phosphoprotein 1)
- SKAP2 (src kinase associated phosphoprotein 2)
- SLAMF1 (signaling lymphocytic activation molecule family member 1)
- SLK (STE20 like kinase)
- SNCA (synuclein alpha)
- SRC (SRC proto-oncogene, non-receptor tyrosine kinase)
- STK11 (serine/threonine kinase 11)
- SYK (spleen associated tyrosine kinase)
- TGFB1I1 (transforming growth factor beta 1 induced transcript 1)
- TNK2 (tyrosine kinase non receptor 2)
- TOM1L1 (target of myb1 like 1 membrane trafficking protein)
- TXK (TXK tyrosine kinase)
- TYK2 (tyrosine kinase 2)
- VAV2 (vav guanine nucleotide exchange factor 2)
- VCP (valosin containing protein)
- VIPAS39 (VPS33B interacting protein, apical-basolateral polarity regulator, spe-39 homolog)
- WAS (WASP actin nucleation promoting factor)
